ZWINT
Homo sapiens, miEAA, miRTarBase mature

microRNAs (98):
- hsa-miR-1179
- hsa-miR-1202
- hsa-miR-1236-3p
- hsa-miR-124-3p
- hsa-miR-1245a
- hsa-miR-127-3p
- hsa-miR-149-5p
- hsa-miR-186-5p
- hsa-miR-192-3p
- hsa-miR-193b-3p
- hsa-miR-203a-3p
- hsa-miR-215-3p
- hsa-miR-216b-5p
- hsa-miR-219a-1-3p
- hsa-miR-224-5p
- hsa-miR-24-1-5p
- hsa-miR-24-2-5p
- hsa-miR-26b-5p
- hsa-miR-3074-5p
- hsa-miR-3133
- hsa-miR-3163
- hsa-miR-3194-5p
- hsa-miR-323b-3p
- hsa-miR-338-3p
- hsa-miR-33a-3p
- hsa-miR-3613-3p
- hsa-miR-365a-3p
- hsa-miR-365b-3p
- hsa-miR-3662
- hsa-miR-369-5p
- hsa-miR-3714
- hsa-miR-3910
- hsa-miR-3972
- hsa-miR-4267
- hsa-miR-4307
- hsa-miR-4326
- hsa-miR-4421
- hsa-miR-4511
- hsa-miR-452-3p
- hsa-miR-454-5p
- hsa-miR-4668-3p
- hsa-miR-4722-3p
- hsa-miR-4742-3p
- hsa-miR-4760-5p
- hsa-miR-496
- hsa-miR-506-3p
- hsa-miR-539-5p
- hsa-miR-548a-5p
- hsa-miR-548ab
- hsa-miR-548ad-5p
- hsa-miR-548ae-5p
- hsa-miR-548ak
- hsa-miR-548am-5p
- hsa-miR-548ap-5p
- hsa-miR-548aq-5p
- hsa-miR-548ar-5p
- hsa-miR-548as-5p
- hsa-miR-548au-5p
- hsa-miR-548av-3p
- hsa-miR-548ay-5p
- hsa-miR-548az-5p
- hsa-miR-548b-3p
- hsa-miR-548b-5p
- hsa-miR-548bb-5p
- hsa-miR-548c-5p
- hsa-miR-548d-5p
- hsa-miR-548h-5p
- hsa-miR-548i
- hsa-miR-548j-5p
- hsa-miR-548m
- hsa-miR-548n
- hsa-miR-548o-5p
- hsa-miR-548t-5p
- hsa-miR-548w
- hsa-miR-548y
- hsa-miR-5582-5p
- hsa-miR-5588-3p
- hsa-miR-559
- hsa-miR-5680
- hsa-miR-5692a
- hsa-miR-5699-3p
- hsa-miR-571
- hsa-miR-577
- hsa-miR-6082
- hsa-miR-633
- hsa-miR-6515-3p
- hsa-miR-6715a-3p
- hsa-miR-6715b-3p
- hsa-miR-6727-3p
- hsa-miR-6736-3p
- hsa-miR-6747-3p
- hsa-miR-6748-3p
- hsa-miR-6883-3p
- hsa-miR-7977
- hsa-miR-8061
- hsa-miR-8079
- hsa-miR-92a-1-5p
- hsa-miR-92a-3p
